regulation of epithelial cell apoptotic process
Homo sapiens, Harmonizome dataset GO Biological Process Annotations 2023

Link: http://amigo.geneontology.org/amigo/term/GO_1904035
Set type: biological process
Association: gene-biological process associations from curated gene annotations
Measurement: association by literature curation

Genes (12):
- BOK (BCL2 family apoptosis regulator BOK)
- CARM1 (coactivator associated arginine methyltransferase 1)
- MDK (midkine)
- NUPR1 (nuclear protein 1, transcriptional regulator)
- PKHD1 (PKHD1 ciliary IPT domain containing fibrocystin/polyductin)
- TEK (TEK receptor tyrosine kinase)
- TNF (tumor necrosis factor)
- USP17L24 (ubiquitin specific peptidase 17 like family member 24)
- USP17L6P (ubiquitin specific peptidase 17 like family member 6, pseudogene)
- YAP1 (Yes1 associated transcriptional regulator)
- ZFP36 (ZFP36 zinc finger CCCH-type)
- ZFP36L1 (ZFP36 like 1 zinc finger CCCH-type)
